Organism: Homo sapiens
Source: Enrichr library Orphanet Augmented 2021
Set type: genes associated with a disease
Resource: http://www.orphadata.org/

Genes (101):
- RAB23 (RAB23, member RAS oncogene family)
- NDUFS1 (NADH:ubiquinone oxidoreductase core subunit S1)
- CANX (calnexin)
- CLTC (clathrin heavy chain)
- KPNA4 (karyopherin subunit alpha 4)
- TOMM20 (translocase of outer mitochondrial membrane 20)
- TEAD1 (TEA domain transcription factor 1)
- HS2ST1 (heparan sulfate 2-O-sulfotransferase 1)
- SETD7 (SET domain containing 7, histone lysine methyltransferase)
- SEC23A (SEC23 homolog A, COPII component)
- C5orf24 (chromosome 5 open reading frame 24)
- SELENOI (selenoprotein I)
- XPOT (exportin for tRNA)
- TMED2 (transmembrane p24 trafficking protein 2)
- DCBLD2 (discoidin, CUB and LCCL domain containing 2)
- TOMM70 (translocase of outer mitochondrial membrane 70)
- SEPTIN2 (septin 2)
- SEPTIN11 (septin 11)
- SMIM13 (small integral membrane protein 13)
- HDLBP (high density lipoprotein binding protein)
- TNPO1 (transportin 1)
- SCARB2 (scavenger receptor class B member 2)
- TM9SF3 (transmembrane 9 superfamily member 3)
- SSR3 (signal sequence receptor subunit 3)
- DNM1L (dynamin 1L)
- MCFD2 (multiple coagulation factor deficiency 2, ER cargo receptor complex subunit)
- YES1 (YES proto-oncogene 1, Src family tyrosine kinase)
- ICMT (isoprenylcysteine carboxyl methyltransferase)
- PCYOX1 (prenylcysteine oxidase 1)
- LAMC1 (laminin subunit gamma 1)
- TWSG1 (twisted gastrulation BMP signaling modulator 1)
- UBE3C (ubiquitin protein ligase E3C)
- HACD3 (3-hydroxyacyl-CoA dehydratase 3)
- CALU (calumenin)
- MORF4L2 (mortality factor 4 like 2)
- ATP2A2 (ATPase sarcoplasmic/endoplasmic reticulum Ca2+ transporting 2)
- RBFOX2 (RNA binding fox-1 homolog 2)
- PANK3 (pantothenate kinase 3)
- KCTD3 (potassium channel tetramerization domain containing 3)
- TMEM263 (transmembrane protein 263)
- ARL1 (ARF like GTPase 1)
- CLIC4 (CLIC family member 4)
- TWF1 (twinfilin actin binding protein 1)
- LARP4 (La ribonucleoprotein 4)
- ZFYVE9 (zinc finger FYVE-type containing 9)
- TMEM245 (transmembrane protein 245)
- CLDN12 (claudin 12)
- IPO7 (importin 7)
- TMTC3 (transmembrane O-mannosyltransferase targeting cadherins 3)
- PPFIBP1 (PPFIB scaffold protein 1)
- RCN1 (reticulocalbin 1)
- SCAMP1 (secretory carrier membrane protein 1)
- RASSF8 (Ras association domain family member 8)
- ROCK2 (Rho associated coiled-coil containing protein kinase 2)
- NCKAP1 (NCK associated protein 1)
- TMED7 (transmembrane p24 trafficking protein 7)
- LMAN1 (lectin, mannose binding 1)
- PALS1 (protein associated with LIN7 1, MAGUK p55 family member)
- MBTPS2 (membrane bound transcription factor peptidase, site 2)
- BPNT2 (3'(2'), 5'-bisphosphate nucleotidase 2)
- LRP11 (LDL receptor related protein 11)
- VKORC1L1 (vitamin K epoxide reductase complex subunit 1L1)
- YWHAG (tyrosine 3-monooxygenase/tryptophan 5-monooxygenase activation protein gamma)
- FAM20B (FAM20B glycosaminoglycan xylosylkinase)
- CAMSAP2 (calmodulin regulated spectrin associated protein family member 2)
- TMED10 (transmembrane p24 trafficking protein 10)
- FKTN (fukutin)
- LRRC58 (leucine rich repeat containing 58)
- ATP13A3 (ATPase 13A3)
- GFPT1 (glutamine--fructose-6-phosphate transaminase 1)
- ITGAV (integrin subunit alpha V)
- CAPRIN1 (cell cycle associated protein 1)
- MIB1 (MIB E3 ubiquitin protein ligase 1)
- SPIRE1 (spire type actin nucleation factor 1)
- PGM3 (phosphoglucomutase 3)
- KTN1 (kinectin 1)
- NUCKS1 (nuclear casein kinase and cyclin dependent kinase substrate 1)
- DPY19L4 (dpy-19 like 4)
- FAM168B (family with sequence similarity 168 member B)
- ASPH (aspartate beta-hydroxylase)
- CAND1 (cullin associated and neddylation dissociated 1)
- IBTK (inhibitor of Bruton tyrosine kinase)
- SPIN1 (spindlin 1)
- PTPN11 (protein tyrosine phosphatase non-receptor type 11)
- SMAD5 (SMAD family member 5)
- EXOC5 (exocyst complex component 5)
- ZFP91 (ZFP91 zinc finger protein, atypical E3 ubiquitin ligase)
- PLOD2 (procollagen-lysine,2-oxoglutarate 5-dioxygenase 2)
- SLC30A9 (solute carrier family 30 member 9)
- CLOCK (clock circadian regulator)
- ADAM9 (ADAM metallopeptidase domain 9)
- ZNF664 (zinc finger protein 664)
- MAP4K3 (mitogen-activated protein kinase kinase kinase kinase 3)
- DPY19L1 (dpy-19 like C-mannosyltransferase 1)
- CDC50A (cell division cycle 50 P4-ATPase accessory subunit A)
- AFF4 (ALF transcription elongation factor 4)
- UBFD1 (ubiquitin family domain containing 1)
- BTBD1 (BTB domain containing 1)
- PRKCI (protein kinase C iota)
- FKBP14 (FKBP prolyl isomerase 14)
- MLEC (malectin)

Set: Chondrodysplasia with joint dislocations, gPAPP type ORPHA:280586
